Compound: STANOLONE
Species: Homo sapiens
Database: DGIdb

Targets (6):
- AR (androgen receptor): agonist; DTC, GuideToPharmacology
- ESR1 (estrogen receptor 1): DTC
- NFE2L2 (NFE2 like bZIP transcription factor 2): DTC
- NR3C1 (nuclear receptor subfamily 3 group C member 1): DTC
- RORC (RAR related orphan receptor C): DTC
- RXRA (retinoid X receptor alpha): DTC
